HES2 (hes family bHLH transcription factor 2)
Homo sapiens, ChEA3 tissue library, breast

Content: genes co-expressed with the factor in samples of this tissue

Co-expressed genes (300):
GPR87, C1orf74, CSTA, KRT5, GJB5, ANXA8, PERP, ANXA8L1, SERPINB5, KRT17, IL20RB, C1orf116, CDH3, SOX15, PPP1R14C, RNASE7, SERPINB13, IRF6, NSG1, MMP28, DGKA, DUOX1, PGLYRP3, KRT6A, LAD1,
DSG3, IVL, TNS4, ZBED2, NDFIP2, TRIM29, BNC1, SPRR1B, SLC2A9, PNLIPRP3, ITGB4, ARHGEF4, COL4A6, HOXA1, SCEL, RAET1G, SFN, ADGRF4, GM2A, EFNB1, TP63, HNRNPA1P33, HSPA4L, PARD6G, RAB38,
DUSP7, TM7SF3, CALML3, GBP6, COL17A1, MPZL2, VSNL1, DSC3, RAB7B, CTSC, SDC1, KRT16, S100A2, THSD1, RAET1E, NTF4, RASSF6, TGFA, LPAR3, LAMB3, MSMO1, TGM1, TMEM154, FERMT1, B3GNT5,
CARD18, GNAL, MOB3B, KRT14, KCTD1, SERPINB8, MEAK7, MICALL1, NIPAL4, KRT6B, TIGAR, CD109, P3H2, RP1-20N18.10, SLC6A15, FLRT3, ALS2CL, KLF5, PLCH2, C22orf23, ARPC2, RIPK4, FABP5, IRX4, S100A14,
HTR7, HAS3, RGS20, AREG, CLTB, MYO1E, PAK6, FAT2, PITPNM3, HMGB3P8, CRYBG2, GJB3, IGFL3, LIMK2, DMKN, NECTIN1, TSLP, MCC, TINAGL1, FBLIM1, CNTN3, TMC7, PTPRZ1, TMBIM1, TMEM117,
NIPAL1, EOGT, ATP1B3, ADTRP, DLK2, SOWAHC, SLC16A1, SDCBP2, PKP1, A2ML1, CLCA2, GSTP1, GNA15, RNF145, CAST, GSDME, LIMA1, SLC6A11, LAMC2, PAQR7, DSE, LPCAT2, COL7A1, PLEK2, SLC31A2,
ITGA6, F3, ADGRA3, LAMA3, NLRP3P1, TRNP1, CES2, CCNA1, RAD51AP2, TSPAN1, ETHE1, KIAA0930, FGFBP1, EPGN, BMP1, IL36R, ARSI, CTSV, ELOVL4, RPS6KA1, MICAL2, LUZP1, CDH13, CCDC8, RTTN,
LRAT, DHRS1, LGALS7, SH3TC1, AVPI1, ABTB3, SPINK6, AP1S3, KCTD11, SUGCT, ANXA3, PKP2, TMPRSS11F, AHNAK2, GALNT18, VPS4B, IFFO2, FGF11, INPP5D, TUBA4A, CDHR1, TP53AIP1, IL1RAP, DESI1, TMEM79,
TNFRSF10A, GJB4, QRFPR, LRRC8A, LIPG, SERINC2, ITGA3, RTKN, PHLDB2, SACK1G, TUBB6, GPR153, SDK2, RAET1L, PI4K2A, KRT16P5, CPA4, CLASP1, FBXW10B, DCBLD1, SLC22A15, ATP10D, RNF217, GALNT3, BICD2,
SLC20A2, PTGFRN, CARD10, CERS3, KDSR, FRRS1, LGALS7B, SLC27A6, S100A16, PGAP4, ITGB6, CLCA4, LIPK, FBXO2, TENM2, FOLR3, AMOTL1, JAG2, HMGCR, DSG4, CAPNS2, SLC7A5, ADAM21, BAIAP2L1, SLC35F3,
WNT7A, SH2D5, UCN2, TLCD3A, CLIP4, ARRDC4, S100A10, CASP1, CWH43, FXYD3, DSG2, RASSF9, LAMA1, PLA2G4A, SULT1E1, CLMB, INAVA, EFNB2, AJUBA, B3GNT8, WNT9A, TXNDC17, EXT2, HACD2, PLD5,
DSP, SLC35D1, MARVELD1, BLCAP, CLSTN1, FAM110C, MYL7, TMEM256-PLSCR3, KRT6C, STK17A, HEPHL1, KRT75, GJB2, PTPN13, DUOXA1, FST, TBC1D2, SLC49A4, SLC16A2, C6orf132, CYP39A1, FBXO39, EXOC6B, PORCN, FSTL3
